Organism: Xenopus tropicalis
Source: Alliance of Genome Resources disease annotations
Evidence codes: IEA electronic annotation

Associated genes (1):
- kctd17 (potassium channel tetramerization domain containing 17): implicated via orthology, IEA based on KCTD17 (Hsa)

Disease: myoclonic dystonia 26
A myoclonic dystonia characterized by onset of myoclonic jerks affecting the upper limbs, progressing to dystonia with predominant involvement of the craniocervical regions, and has material basis in autosomal dominant inheritance of heterozygous mutation in the KCTD17 gene on chromosome 22q12.
Identifier: DOID:0090036
Synonyms: DYT26
Parent terms: is a autosomal dominant disease; is a myoclonic dystonia
